GO term: pyridoxal phosphate binding
Species: Pseudomonas aeruginosa PAO1
Database: Gene Ontology annotations
Description: Binding to pyridoxal 5' phosphate, 3-hydroxy-5-(hydroxymethyl)-2-methyl4-pyridine carboxaldehyde 5' phosphate, the biologically active form of vitamin B6.
Identifier: GO:0030170
Parent terms: is a anion binding; is a vitamin B6 binding
Aspect: molecular function
Evidence codes: IBA biological aspect of ancestor; IDA direct assay; IEA electronic annotation

Genes annotated directly (3):
- arnB (UDP-4-amino-4-deoxy-L-arabinose--oxoglutarate aminotransferase): enables, IBA
- aruH (arginine:pyruvate transaminase AruH): enables, IDA PMID:17416668; IEA
- wbpE (UDP-2-acetamido-2-deoxy-3-oxo-D-glucuronate aminotransferase): enables, IDA PMID:20604544; IBA; IEA

Genes annotated directly: enables, IEA (46):
aruC, bioA, bioF, cobC, dsdA, glgP, hisC1, hisC2, ilvA1, ilvA2, iscS, kynU, lysA, metY, PA0132, PA0221, PA0268, PA0529, PA0530, PA0851, PA1061, PA1654, PA2032, PA2100, PA2229,
PA2531, PA2828, PA2897, PA3022, PA3659, PA3667, PA3798, PA4132, PA4165, PA4536, PA4715, PA4722, PA4805, PA4875, PA5283, PA5313, PA5431, pabC, pvdH, spuC, thrC

Genes annotated directly: enables, IEA; IBA (12):
- glyA1 (serine hydroxymethyltransferase)
- PA4088 (aminotransferase)
- PA0400 (cystathionine gamma-lyase)
- PA0266 (5-aminovalerate aminotransferase DavT)
- glyA3 (serine hydroxymethyltransferase)
- metZ (O-succinylhomoserine sulfhydrylase)
- phhC (aromatic amino acid aminotransferase)
- PA3139 (aspartate aminotransferase)
- hemL (glutamate-1-semialdehyde aminotransferase)
- PA0394 (hypothetical protein)
- glyA2 (serine hydroxymethyltransferase)
- PA5523 (aminotransferase)

Genes annotated directly: enables, IBA; IEA (4):
PA2683 dadX alr serC
